congenital glaucoma
Homo sapiens, Harmonizome dataset HPO Gene-Disease Associations

Link: http://compbio.charite.de/hpoweb/showterm?id=HP:0001087
Set type: phenotype
Association: gene-phenotype associations by mapping disease genes to disease phenotypes
Measurement: association by data aggregation

Genes (19):
PXDN, OCRL, CANT1, POMT2, POMGNT1, TWIST1, PYCR1, PAX6, POMT1, AKT1, FGFR2, ATOH7, GLIS3, PITX2, CYP1B1, LTBP2, B3GAT3, PTEN, GNAQ
